# phosphatidylserine exposure on blood platelet

Organism: Gallus gallus
Source: Gene Ontology annotations
Aspect: biological process
Evidence codes: IEA electronic annotation

A phospholipid scrambling process that results in the appearance of phosphatidylserine on the surface of activated blood platelets, and triggers the clotting system.

Genes annotated directly (1):
- ANO6 (anoctamin 6): involved in, IEA

Identifier: GO:0097045
Parent terms: is a plasma membrane phospholipid scrambling; is a positive regulation of blood coagulation
